Set: PMC3189939__F3
Species: Homo sapiens
Database: Harmonizome dataset PFOCR Pathway Figure Associations 2023
Description: CAFET Algorithm Reveals Wnt/PCP Signature in Lung Squamous Cell Carcinoma (Pathway Figure Optical Character Recognition, )
Study: PMC3189939
Link: https://pfocr.wikipathways.org/figures/PMC3189939__F3.html
Set type: pathway

Genes (10):
CAMK2D, CDC42, CELSR2, KREMEN1, PRKCA, RHOA, RYK, SFRP4, VANGL1, WNT11
